NUP62 (Homo sapiens): relations recorded in curated interaction databases

NUP62 interacts with ABI2 (IntAct/BioGRID) [PMID 25416956, 29892012, 31515488]; ABRAXAS2 (BioGRID) [PMID 33961781]; ACBD5 (BioGRID) [PMID 34079125]; ACOX1 (BioGRID) [PMID 26344197]; ADAM15 (IntAct/BioGRID) [PMID 25416956]; AGR3 (IntAct/BioGRID) [PMID 21516116, 25416956, 32296183]; AHCTF1 (IntAct) [PMID 24315095]; AMOTL2 (BioGRID) [PMID 33961781]; APEX1 (BioGRID) [PMID 28986522]; ARFGEF1 (IntAct/DIP/BioGRID) [PMID 14973189, 18292223]; ARFIP2 (IntAct/BioGRID) [PMID 32296183]; ARHGAP22 (BioGRID) [PMID 33961781]; ASXL1 (BioGRID) [PMID 32683582]; ATF7IP2 (BioGRID) [PMID 32296183]; ATXN7 (IntAct/BioGRID) [PMID 21078624]; BFSP1 (IntAct/BioGRID) [PMID 25416956, 32296183]; BICD2 (BioGRID) [PMID 28718761, 35831314]; BIRC3 (BioGRID) [PMID 30948266]; BLOC1S6 (IntAct/BioGRID) [PMID 25416956, 32296183]; BORCS6 (BioGRID) [PMID 34079125]; BRK1 (BioGRID) [PMID 33961781]; C14orf119 (IntAct/BioGRID) [PMID 32296183]; C1orf216 (IntAct/BioGRID) [PMID 25416956, 32296183]; C9orf78 (BioGRID) [PMID 35241646]; CAMK2A (IntAct/BioGRID) [PMID 32707033].
NUP62 interacts with CAND1 (IntAct/DIP) [PMID 25435324]; CAVIN1 (BioGRID) [PMID 33961781]; CAVIN3 (IntAct/BioGRID) [PMID 32296183]; CCDC121 (IntAct/BioGRID) [PMID 21516116, 25416956]; CCDC138 (BioGRID) [PMID 33961781]; CCDC146 (IntAct/BioGRID) [PMID 25416956, 32296183]; CCDC150 (IntAct/BioGRID) [PMID 25416956]; CCDC186 (BioGRID) [PMID 33961781]; CCDC22 (BioGRID) [PMID 33961781]; CCDC88A (BioGRID) [PMID 33961781]; CCDC93 (BioGRID) [PMID 33961781]; CCHCR1 (IntAct/BioGRID) [PMID 25416956, 29892012, 32296183, 33961781]; CDC37 (BioGRID) [PMID 16611982]; CENPU (IntAct/BioGRID) [PMID 25416956, 33961781]; CEP250 (BioGRID) [PMID 23443559, 33961781]; CEP57L1 (IntAct/BioGRID) [PMID 25416956]; CEP85L (BioGRID) [PMID 33961781]; CFTR (IntAct) [PMID 36012204]; CHM (IntAct) [PMID 19615732]; CLEC16A (BioGRID) [PMID 36538041]; CLIC1 (IntAct/BioGRID) [PMID 21988832]; CLIP1 (BioGRID) [PMID 35271311]; COG6 (BioGRID) [PMID 33961781]; COMMD1 (BioGRID) [PMID 33961781, 35271311]; COMMD2 (BioGRID) [PMID 33961781].
NUP62 interacts with COMMD3 (BioGRID) [PMID 33961781]; COMMD4 (BioGRID) [PMID 33961781]; COMMD6 (BioGRID) [PMID 33961781]; COMMD8 (BioGRID) [PMID 33961781]; CPNE2 (IntAct/BioGRID) [PMID 28514442]; CRCT1 (IntAct/BioGRID) [PMID 25416956, 32296183]; CTBP1 (BioGRID) [PMID 36688959]; CTIF (BioGRID) [PMID 29395067]; CUL3 (IntAct/BioGRID) [PMID 21145461, 35563538]; CUL5 (IntAct/BioGRID) [PMID 21145461]; CUX1 (BioGRID) [PMID 33961781]; DDX19A (IntAct/BioGRID) [PMID 26186194, 28514442]; DDX19B (BioGRID) [PMID 29395067]; DDX3X (BIND/HPRD) [PMID 15507209]; DGCR6 (IntAct/BioGRID) [PMID 24722188]; DISC1 (BioGRID) [PMID 33961781]; DPPA3 (IntAct/BioGRID) [PMID 32296183]; DRC12 (IntAct/BioGRID) [PMID 25416956]; DTNA (BioGRID) [PMID 22939629]; DTNB (IntAct/BioGRID/HPRD) [PMID 16189514, 25416956, 31515488, 32296183]; DYNLT1 (BioGRID) [PMID 23840580]; E2F1 (BIND) [PMID 12808131]; EEF2 (BioGRID) [PMID 22939629]; EI24 (BioGRID) [PMID 33961781]; EIF4A3 (BioGRID) [PMID 22939629].
NUP62 interacts with EIF5A (BioGRID) [PMID 35831314]; ENTR1 (BioGRID) [PMID 33961781]; ERC1 (BioGRID) [PMID 33961781]; ESR1 (IntAct/BioGRID) [PMID 31527615]; ESR2 (BioGRID) [PMID 29509190]; ETV6 (IntAct/BioGRID) [PMID 35140242]; EXOC7 (BioGRID) [PMID 33961781]; FABP3 (IntAct/BioGRID) [PMID 21516116, 25416956, 32296183]; FAS (BioGRID) [PMID 34917906]; FBL (DIP) [PMID 18292223]; FKBP15 (BioGRID) [PMID 33961781]; FUBP3 (BioGRID) [PMID 22939629]; G3BP1 (IntAct/BioGRID) [PMID 19615732, 34901782]; G3BP2 (IntAct/BioGRID) [PMID 19615732, 26186194]; GLE1 (BioGRID) [PMID 29395067]; GOLGA2 (BioGRID) [PMID 33961781]; GOPC (IntAct/BioGRID) [PMID 21988832]; GORASP2 (IntAct/BioGRID/HPRD) [PMID 16189514, 29892012]; GTF2E2 (HPRD) [PMID 11113176]; H4C1 (BioGRID) [PMID 30804502]; H4C11 (BioGRID) [PMID 30804502]; H4C12 (BioGRID) [PMID 30804502]; H4C13 (BioGRID) [PMID 30804502]; H4C14 (BioGRID) [PMID 30804502]; H4C15 (BioGRID) [PMID 30804502].
NUP62 interacts with H4C16 (BioGRID) [PMID 30804502]; H4C2 (BioGRID) [PMID 30804502]; H4C3 (BioGRID) [PMID 30804502]; H4C4 (BioGRID) [PMID 30804502]; H4C5 (BioGRID) [PMID 30804502]; H4C6 (BioGRID) [PMID 30804502]; H4C8 (BioGRID) [PMID 30804502]; H4C9 (BioGRID) [PMID 30804502]; HAUS1 (IntAct/BioGRID) [PMID 21516116, 25416956]; HEATR5A (BioGRID) [PMID 22939629]; HGS (IntAct/BioGRID) [PMID 26871637, 32296183]; HIKESHI (IntAct) [PMID 22541429]; HNF4A (BIND) [PMID 14988562]; HSF2 (IntAct/BioGRID/HPRD) [PMID 9367915, 25416956, 31515488]; HSF4 (IntAct/BioGRID) [PMID 32296183]; HSPA5 (IntAct/BioGRID) [PMID 26496610]; HSPA8 (BioGRID) [PMID 32687490]; HYOU1 (HPRD) [PMID 16189514]; IDH1 (IntAct/BioGRID) [PMID 27229929]; IFI16 (BioGRID) [PMID 25693804]; IFT20 (IntAct/BioGRID) [PMID 25416956]; IFT25 (IntAct/BioGRID) [PMID 21516116]; IK (IntAct/BioGRID/HPRD) [PMID 16169070]; IKBIP (IntAct/BioGRID) [PMID 25416956]; IMMP1L (IntAct/BioGRID) [PMID 31617661].
NUP62 interacts with IMMP2L (IntAct/BioGRID) [PMID 31617661]; IPO5 (HPRD) [PMID 9114010]; IRF3 (IntAct) [PMID 17599067]; ISCU (IntAct/BioGRID) [PMID 25416956, 32296183]; KANSL1 (IntAct/BioGRID) [PMID 21516116, 25416956]; KIF18B (BioGRID) [PMID 33961781]; KIF5A (BioGRID) [PMID 33961781]; KIF5B (BioGRID) [PMID 33961781]; KIF5C (BioGRID) [PMID 33961781]; KIF7 (BioGRID) [PMID 33961781]; KIFC3 (IntAct/BioGRID) [PMID 25416956]; KLC2 (BioGRID) [PMID 33961781]; KLC4 (BioGRID) [PMID 33961781]; KLHL32 (IntAct/BioGRID) [PMID 25416956]; KPNA1 (BioGRID) [PMID 8707840]; KPNA2 (IntAct/BioGRID) [PMID 25416956]; KPNB1 (BioGRID/HPRD) [PMID 9102465, 11266456, 12894213]; KRT1 (IntAct/BioGRID) [PMID 25910212, 32296183]; KRT20 (IntAct/BioGRID) [PMID 25416956, 32296183]; KRT3 (IntAct/BioGRID) [PMID 32296183]; KRT6A (IntAct/BioGRID) [PMID 32296183]; KRT6B (IntAct/BioGRID) [PMID 32296183]; KRT75 (IntAct/BioGRID) [PMID 32296183]; KRT8 (BioGRID) [PMID 34079125]; LMO2 (IntAct/BioGRID) [PMID 25416956].
NUP62 interacts with LNX1 (IntAct/BioGRID) [PMID 32296183]; LRRK2 (IntAct) [PMID 23075850]; MAPRE1 (BioGRID) [PMID 35271311]; MAX (BIND) [PMID 12808131]; MCM2 (BioGRID) [PMID 25963833]; MCM3 (BioGRID) [PMID 26344197]; MOGS (BioGRID) [PMID 22939629]; MUC1 (BioGRID) [PMID 17500061]; MXD3 (IntAct/BioGRID) [PMID 32296183]; MYC (BIND/BioGRID) [PMID 12808131, 35013218]; MYCN (BioGRID) [PMID 35013218]; MYO15B (IntAct/BioGRID) [PMID 25416956, 32296183]; NAA40 (BioGRID) [PMID 33916271]; NCAPG (IntAct/DIP) [PMID 25435324]; NCL (IntAct/DIP/BioGRID) [PMID 14973189, 18292223]; NEFM (BioGRID) [PMID 33961781]; NIN (BioGRID) [PMID 33961781]; NKX2-1 (BioGRID) [PMID 28192407]; NPM1 (BioGRID) [PMID 16648475]; NUMA1 (BioGRID) [PMID 35271311]; NUP107 (IntAct/BioGRID) [PMID 24315095, 26496610, 35831314]; NUP133 (IntAct/BioGRID) [PMID 24315095, 35831314]; NUP153 (BioGRID/HPRD) [PMID 11266456, 16730000, 35831314]; NUP155 (IntAct/BioGRID) [PMID 24315095, 34079125]; NUP160 (IntAct/BioGRID) [PMID 24315095, 35831314].
NUP62 interacts with NUP188 (IntAct/BioGRID) [PMID 24315095, 33961781]; NUP205 (IntAct/BioGRID) [PMID 24315095, 35831314]; NUP214 (BioGRID) [PMID 16730000, 26344197, 33961781, 35271311]; NUP35 (IntAct/BioGRID) [PMID 24315095, 24927568, 32344865]; NUP43 (IntAct/BioGRID) [PMID 24315095, 26912792]; NUP54 (IntAct/BioGRID/HPRD) [PMID 8045926, 16189514, 21516116, 25416956, 27194810, 28514442 and 3 more]; NUP58 (IntAct/BioGRID/HPRD) [PMID 11266456, 21516116, 25416956, 26496610, 28514442, 31515488 and 1 more]; NUP85 (IntAct/BioGRID) [PMID 24315095, 24927568]; NUP88 (IntAct/BioGRID) [PMID 24315095, 26344197, 28514442, 32296183, 33961781, 35831314]; NUP93 (IntAct/BioGRID) [PMID 9348540, 24315095, 35831314]; NUP98 (BioGRID/HPRD) [PMID 8707840, 35831314]; NUPR1 (BioGRID) [PMID 32780723]; NUTF2 (IntAct/BioGRID/HPRD) [PMID 7744965, 8707840, 15522285, 16730000, 25416956, 31515488 and 1 more]; NXF1 (IntAct/BioGRID/HPRD) [PMID 10668806, 11073998, 16314397, 18596238, 21516116, 23477864 and 4 more]; NXF2 (BioGRID/HPRD) [PMID 11073998]; NXF2B (BioGRID/HPRD) [PMID 11073998]; OBSL1 (BioGRID) [PMID 24711643]; OGT (IntAct/BioGRID) [PMID 10753899, 16434389, 21516116]; OIP5 (IntAct/BioGRID) [PMID 25416956, 32296183]; OTUD6A (IntAct/BioGRID) [PMID 32296183]; PBX2 (BIND/IntAct/HPRD) [PMID 14667819]; PCK1 (BioGRID) [PMID 21726808]; PCNT (BioGRID) [PMID 33961781]; PDCD7 (BioGRID) [PMID 33961781]; PDHA1 (IntAct/BioGRID) [PMID 29128334].
NUP62 interacts with PELI2 (IntAct/BioGRID) [PMID 32296183]; PEX14 (BioGRID) [PMID 34079125]; PFN1 (BioGRID) [PMID 34079125]; PHF21A (IntAct/BioGRID) [PMID 25416956, 31515488, 32296183, 33961781]; PIN1 (IntAct/BioGRID) [PMID 25416956, 32296183]; PKN3 (BioGRID) [PMID 33961781]; PLEKHA4 (BioGRID) [PMID 31091453]; POLR2C (BioGRID) [PMID 34079125]; POM121 (IntAct) [PMID 24315095]; PPP1R13B (BioGRID) [PMID 33961781]; PPP2R1A (IntAct/DIP) [PMID 25435324]; PPP2R1B (IntAct/DIP) [PMID 25435324]; PRKN (BioGRID) [PMID 35509820]; PRNP (BioGRID) [PMID 36543142]; PTMA (HPRD) [PMID 11310559]; PXN (BioGRID) [PMID 34079125]; RAE1 (BioGRID) [PMID 19615732, 35831314]; RAN (IntAct/BioGRID) [PMID 28514442, 33961781, 35271311]; RANBP1 (BioGRID) [PMID 35271311]; RANBP2 (IntAct/BioGRID/HPRD) [PMID 11266456, 16730000, 24315095, 35831314]; RARA (BioGRID) [PMID 16648475]; RGPD3 (BioGRID) [PMID 33961781]; RGPD5 (BioGRID) [PMID 33961781]; RGPD6 (BioGRID) [PMID 33961781]; RGPD8 (BioGRID) [PMID 33961781].
NUP62 interacts with RNF113A (BioGRID) [PMID 35819319]; RNF20 (BioGRID) [PMID 33961781]; RNF40 (BioGRID) [PMID 33961781]; SASS6 (BioGRID) [PMID 33961781]; SDCCAG8 (BioGRID) [PMID 33961781]; SEC13 (IntAct) [PMID 27194810]; SEH1L (IntAct) [PMID 24315095]; SGF29 (BioGRID) [PMID 33961781]; SIRT6 (BioGRID) [PMID 34244565]; SMARCA2 (IntAct/BioGRID) [PMID 21653829]; SMARCE1 (IntAct/BioGRID) [PMID 25416956]; SMTNL2 (BioGRID) [PMID 33961781]; SNAPC5 (IntAct/BioGRID) [PMID 25416956]; SNAPIN (BioGRID) [PMID 33961781]; SOX13 (BioGRID) [PMID 33961781]; SP1 (BioGRID) [PMID 9407313]; SPATS2 (BioGRID) [PMID 33961781]; SPECC1 (BioGRID) [PMID 33961781]; SREBF2 (IntAct) [PMID 25435324]; SSC5D (IntAct/BioGRID) [PMID 25416956, 32296183]; SSNA1 (BioGRID) [PMID 33961781]; STAT3 (IntAct/BioGRID) [PMID 35140242]; STAT4 (IntAct/BioGRID) [PMID 35140242]; STIP1 (BioGRID) [PMID 33239621]; SUOX (IntAct/BioGRID) [PMID 25910212, 32296183].
NUP62 interacts with SYNE1 (BioGRID) [PMID 33961781]; SYNE2 (BioGRID) [PMID 33961781]; SYNE3 (BioGRID) [PMID 34079125]; TACC3 (BioGRID) [PMID 33961781]; TAF1 (BIND) [PMID 12808131]; TANK (BioGRID) [PMID 33961781]; TBX5 (BioGRID) [PMID 35182466]; THAP1 (IntAct/BioGRID/HPRD) [PMID 16189514, 21516116, 25416956, 25910212, 32296183]; TIPARP (BioGRID) [PMID 35439318]; TLE4 (IntAct/BioGRID) [PMID 32296183]; TMED4 (BioGRID) [PMID 33961781]; TMTC4 (BioGRID) [PMID 33961781]; TNIP2 (BioGRID) [PMID 27609421]; TPR (BioGRID) [PMID 35831314]; TRAF3 (BioGRID/HPRD) [PMID 10781837, 33961781]; TRIM16 (BioGRID) [PMID 33961781]; TRIM24 (BioGRID) [PMID 33961781]; TRIM28 (BioGRID) [PMID 29955894]; TRIM33 (BioGRID) [PMID 33961781]; TRIML2 (IntAct/BioGRID) [PMID 32296183]; TXLNA (IntAct/BioGRID) [PMID 25416956, 32296183]; TXN (IntAct/BioGRID) [PMID 32296183]; UNC93B1 (IntAct/BioGRID) [PMID 30833792]; USHBP1 (IntAct/BioGRID) [PMID 32296183]; USO1 (BioGRID) [PMID 33961781].
NUP62 interacts with VCP (BioGRID) [PMID 23383273]; VIRMA (BioGRID) [PMID 29507755]; VPS51 (BioGRID) [PMID 33961781]; VPS53 (BioGRID) [PMID 33961781]; VTI1B (BioGRID) [PMID 33961781]; WASHC3 (IntAct/BioGRID/HPRD) [PMID 16189514, 21516116, 25416956, 32296183, 33961781]; WDR5 (BioGRID) [PMID 33022573]; XPO1 (BioGRID/HPRD) [PMID 10330396, 11425870, 35271311]; XPO6 (IntAct/BioGRID) [PMID 16189514, 21516116, 25416956, 29892012]; XPO7 (BioGRID) [PMID 35831314]; XPOT (BioGRID) [PMID 35831314]; YWHAG (IntAct/BioGRID) [PMID 36931259]; YWHAH (IntAct/BioGRID) [PMID 36931259]; ZRANB1 (BioGRID) [PMID 35944360].
NUP62 is in a complex with AAAS (IntAct) [PMID 12791264, 14681455, 23090414, 24315095, 26416747, 27016207 and 3 more]; AHCTF1 (IntAct) [PMID 12791264, 14681455, 23090414, 24315095, 26416747, 27016207 and 3 more]; GLE1 (IntAct) [PMID 12791264, 14681455, 23090414, 24315095, 26416747, 27016207 and 3 more]; NDC1 (IntAct) [PMID 12791264, 14681455, 23090414, 24315095, 26416747, 27016207 and 3 more]; NUP107 (IntAct) [PMID 12791264, 14681455, 23090414, 24315095, 26416747, 27016207 and 3 more]; NUP133 (IntAct) [PMID 12791264, 14681455, 23090414, 24315095, 26416747, 27016207 and 3 more]; NUP153 (IntAct) [PMID 12791264, 14681455, 23090414, 24315095, 26416747, 27016207 and 3 more]; NUP155 (IntAct) [PMID 12791264, 14681455, 23090414, 24315095, 26416747, 27016207 and 3 more]; NUP160 (IntAct) [PMID 12791264, 14681455, 23090414, 24315095, 26416747, 27016207 and 3 more]; NUP188 (IntAct) [PMID 12791264, 14681455, 23090414, 24315095, 26416747, 27016207 and 3 more]; NUP205 (IntAct) [PMID 12791264, 14681455, 23090414, 24315095, 26416747, 27016207 and 3 more]; NUP210 (IntAct) [PMID 12791264, 14681455, 23090414, 24315095, 26416747, 27016207 and 3 more]; NUP214 (IntAct) [PMID 12791264, 14681455, 23090414, 24315095, 26416747, 27016207 and 3 more]; NUP35 (IntAct) [PMID 12791264, 14681455, 23090414, 24315095, 26416747, 27016207 and 3 more]; NUP37 (IntAct) [PMID 12791264, 14681455, 23090414, 24315095, 26416747, 27016207 and 3 more]; NUP42 (IntAct) [PMID 12791264, 14681455, 23090414, 24315095, 26416747, 27016207 and 3 more]; NUP43 (IntAct) [PMID 12791264, 14681455, 23090414, 24315095, 26416747, 27016207 and 3 more]; NUP50 (IntAct) [PMID 12791264, 14681455, 23090414, 24315095, 26416747, 27016207 and 3 more]; NUP54 (IntAct) [PMID 12791264, 14681455, 23090414, 24315095, 26416747, 27016207 and 3 more]; NUP58 (IntAct) [PMID 12791264, 14681455, 23090414, 24315095, 26416747, 27016207 and 3 more]; NUP85 (IntAct) [PMID 12791264, 14681455, 23090414, 24315095, 26416747, 27016207 and 3 more]; NUP88 (IntAct) [PMID 12791264, 14681455, 23090414, 24315095, 26416747, 27016207 and 3 more]; NUP93 (IntAct) [PMID 12791264, 14681455, 23090414, 24315095, 26416747, 27016207 and 3 more]; POM121 (IntAct) [PMID 12791264, 14681455, 23090414, 24315095, 26416747, 27016207 and 3 more]; RAE1 (IntAct) [PMID 12791264, 14681455, 23090414, 24315095, 26416747, 27016207 and 3 more].
NUP62 is in a complex with RANBP2 (IntAct) [PMID 12791264, 14681455, 23090414, 24315095, 26416747, 27016207 and 3 more]; SEC13 (IntAct) [PMID 12791264, 14681455, 23090414, 24315095, 26416747, 27016207 and 3 more]; SEH1L (IntAct) [PMID 12791264, 14681455, 23090414, 24315095, 26416747, 27016207 and 3 more]; TPR (IntAct) [PMID 12791264, 14681455, 23090414, 24315095, 26416747, 27016207 and 3 more].